integrity of membranous organelles defective early emb WBPhenotype:0000767
Caenorhabditis elegans, WormEnrichr library Phenotypes WormBase 2018

Set type: genes associated with a phenotype

Genes (14):
- chc-1 (putative clathrin heavy chain 1)
- nsf-1 (Vesicle-fusing ATPase)
- catp-8 (putative manganese-transporting ATPase catp-8)
- rme-8 (J domain-containing protein)
- vtip-1 (Vha Twelve Interacting Protein)
- snr-2 (putative small nuclear ribonucleoprotein-associated protein B)
- trpp-3 (Trafficking protein particle complex subunit 3 homolog)
- rab-7 (Ras-related protein Rab-7a)
- vha-16 (V-type proton ATPase subunit)
- sec-5 (Exocyst complex component 2)
- kin-19 (Casein kinase I isoform alpha)
- ced-9 (Apoptosis regulator ced-9)
- spcs-2 (Signal peptidase complex subunit 2)
- wee-1.3 (Membrane-associated tyrosine- and threonine-specific cdc2-inhibitory kinase wee-1.3)
